Organism: Homo sapiens
Source: Rat Genome Database disease ontology annotations
Evidence codes: IAGP association of genotype and phenotype; ISS sequence or structural similarity

Genes annotated directly (1):
- FAN1 (FANCD2 and FANCI associated nuclease 1): IAGP from ClinVar; IAGP from OMIM; IAGP from ClinVar PMID:16199547; 4 more

Disease: karyomegalic interstitial nephritis
An interstitial nephritis characterized by nephritis, interstitial fibrosis, and enlarged and atypical tubular epithelial cell nuclei that has material basis in homozygous or compound heterozygous mutation in the FAN1 gene on chromosome 15q13.3.
Identifier: DOID:0060911
Synonyms: FAN1-RELATED CONDITION; KIN; KMIN
Parent terms: is a autosomal recessive disease; is a interstitial nephritis
